Organism: Caenorhabditis elegans
Source: WormEnrichr library GO Biological Process AutoRIF Predicted zscore
Set type: genes predicted for the term from their co-expression with genes already linked to it

Genes (200):
afd-1, ajm-1, ama-1, apc-17, arid-1, attf-3, atx-2, B0511.12, bet-1, bltp-2, bris-1, C06B8.7, cam-1, cbp-1, ccr-4, cdh-3, cdh-4, ceh-44, chc-1, chd-3, chd-7, chts-1, cip-2A, clec-78, cmtr-1,
cnk-1, coh-1, crb-1, csk-1, daf-19, ddr-1, ddr-2, dgn-1, dhhc-8, din-1, dip-2, dlg-1, dlgr-1, dpy-21, dpy-28, dyf-7, ebax-1, ebp-1, egl-27, egl-46, egrh-3, emb-5, enpl-1, F07C6.4, F14B4.1,
F39C12.1, F41H10.3, F46H5.4, F53B3.5, fln-2, fnip-2, fzr-1, gap-3, gck-4, gei-8, gex-2, grdn-1, H05C05.1, hbl-1, hcp-1, hecd-1, hex-3, hmp-1, hmr-1, hpo-11, hrpu-1, icp-1, ifa-3, igcm-3, jac-1,
K10C3.4, larp-1, lat-1, let-418, let-502, let-526, let-711, let-765, lgl-1, lin-13, lin-36, lron-11, M01B12.4, M03C11.3, mab-20, maco-1, magi-1, mask-1, mbk-2, mel-11, mel-28, mep-1, mig-38, mrck-1, mtm-10,
mtm-3, mtm-5, nab-1, ncam-1, nhl-2, nlr-1, npp-3, npp-7, osg-1, par-3, par-4, pat-3, pis-1, plx-1, plx-2, pop-1, ppm-1.D, pqn-15, pqn-20, pqn-41, pqn-59, pqn-65, pqn-80, pqn-87, prp-8,
ptp-3, R04E5.8, rbc-2, rbm-26, ret-1, rga-2, rga-4, rga-9, rhgf-3, rho-1, rig-4, rin-1, sam-10, sas-1, sax-2, sax-3, sax-7, scc-2, scc-3, set-16, set-19, set-26, set-9, sfa-1, slmp-1,
sma-1, smc-3, snf-6, snrp-200, spat-3, spc-1, spin-4, spk-1, src-1, ssl-1, sup-17, sup-26, sur-2, syd-2, T04F8.9, T09B4.5, T24B8.7, taf-6.2, ten-1, tftc-1, tlk-1, tmem-131, tol-1, top-2, tres-1,
trpp-9, tsct-2, ubr-5, ubxn-3, unc-33, unc-34, unc-40, unc-44, unc-70, unc-71, vab-1, vps-50, W04A8.6, wnk-1, wve-1, wwp-1, Y48G1C.8, Y50D7A.8, Y53F4B.9, Y71G12B.13, Y75B8A.6, Y77E11A.7, zfp-1, zfr-1, ztf-6

Gene list: regulation of protein localization to cell periphery (GO:1904375)
